Phenotype: chemical compound accumulation: decreased (phytoceramides)
Species: Saccharomyces cerevisiae S288C
Database: Saccharomyces Genome Database phenotype annotations
Parent terms: is a chemical compound accumulation: decreased

Genes whose perturbation gives this phenotype (7):
- MAD1 (coiled-coil domain-containing protein MAD1): null, classical genetics, hydroxyurea (7.5mg/ml), hydroxyurea induced increase in phytoceramides, including: C16, C18, C20, C22:1, C24:1, C26, C26:1 t PMID:32205408
- SUR2 (sphingosine hydroxylase): null, classical genetics, almost a complete loss of t18:0- and t20:0-type PHC in contrast to wt where these PHCs account for 9 PMID:39719180
- BUB1 (protein kinase BUB1): null, classical genetics, hydroxyurea (7.5mg/ml), hydroxyurea induced increase in phytoceramides, including: C16, C18, C20, C22:1, C24:1, C26, C26:1 t PMID:32205408
- KAR3 (Kar3p): null, classical genetics, hydroxyurea (7.5mg/ml), hydroxyurea induced increase in phytoceramides, including: C16, C18, C20, C22:1, C24:1, C26, C26:1 t PMID:32205408
- SWI4 (SBF complex DNA-binding subunit SWI4): null, classical genetics, alpha factor block release, reduced levels of C24-phytoceramide during G1 and S phases, and reduced levels of the hydroxylated d PMID:34062255
- BIM1 (microtubule-binding protein BIM1): null, classical genetics, hydroxyurea (7.5mg/ml), hydroxyurea induced increase in phytoceramides, including: C16, C18, C20, C22:1, C24:1, C26, C26:1 t PMID:32205408
- ISC1 (inositol phosphosphingolipid phospholipase): null, classical genetics, hydroxyurea (7.5mg/ml), hydroxyurea induced increase in phytoceramides, including: C16, C18, C20, C22:1, C24:1, C26, C26:1 t PMID:32205408
